Transcription factor: ZNF440 (zinc finger protein 440)
Species: Homo sapiens
Database: ChEA3 tissue library, retina
Content: genes co-expressed with the factor in samples of this tissue

Co-expressed genes (300):
ZNF345 PTCHD1 GEMIN6 ACSM3 MTCO1P9 HNRNPA3P11 ANP32D CYP3A43 RP11-548K12.2 OR10H3 AKR1B10P2 MTND2P24 MTND3P3 CFAP97D1 MTND3P2 FAM227B MTND5P7 TERB1 RP11-726G23.12 RP11-15B24.5 TCAM1P RP11-15J23.1 AC115115.4 ADAM2 RPS2P45
NBPF6 MTCO3P5 HSD3B1 OR4C7P KRTAP21-4P LILRB5 ADAM18 BEND2 SLC36A3 SLC7A9 OVCH1 TNFSF14 HNRNPA1P73 EXD1 MTND1P11 MTCYBP3 SFT2D3 RP11-30P21.2 DEFB129 MTCYBP11 RP11-461G12.2 OR4K8P TRPC6P1 CSTL1 RP1-130L23.1
F9 ANTXRL AXDND1 AKAP4 SPIN2A DDX3P3 GOLGA2P9 CASP5 RP11-77H9.1 RP11-1109M24.14 GOLGA6A CASP1P2 SLC5A12 DMC1 CCDC63 SRRM1P3 CXorf51B NLRP12 OR10G3 SPATA31G1 OR4A2P GRAP2 UGT1A7 AC010967.1 MTND4P26
MTND2P21 GFRAL RPL34P3 SLC15A1 OR52A1 OR7E115P OR2M7 GALNTL5 PYHIN5P KLF17 RP11-760D2.13 DNAJB7 MTND2P22 RP11-353N4.5 MTND3P25 AC107081.1 AC015922.5 TRBV7-3 TSGA13 MYBPC2 KLK4 RAET1E CYP2A6 MTCO2P9 UBTFL11
DNM1P34 C8A MTCO2P17 PARP11 DMBT1L1 MTND6P2 FOXI2 KRT126P KIR2DS2 AC004381.8 MS4A8 G6PC1 NPIPB11 CCR5 ITPRID1 OR1J1 HLA-DRB6 SPATA31A7 ICOS PTPN7 SPATA31C1 A1CF FAM221B FCRL4 CRTAM
IGHVII-20-3 UBE2L5 OR6C64P GGT3P XIRP2 CAGE1 C8orf74 AC093166.3 SNX29P2 RP11-526D8.7 OR4C5 FTLP6 RP11-226P1.1 TPRG1 SCUBE2 TBC1D21 RP11-189G24.2 MTCO2P18 CD200R1L BP-2189O9.2 ZFP82 C11orf40 ZNF479 AC004019.10 RP11-401E5.2
HNRNPA3P2 AC007204.3 AC019109.1 TRPV6 NME8 HMGB1P32 MTND6P10 RP11-81A1.8 RP11-548K12.1 SSX1 TRIM66 GAGE1 RP11-797H7.1 MTCO2P8 POTEB3 GLULP3 RP11-1016B18.1 APOC4-APOC2 OR1L8 SERPINB4 SPDYE22P SPZ1 SLC5A1 SLC2A9 ASGR2
AC140725.7 TRBV14 CTD-2613O8.1 TRIM43CP TRIM72 TRIM51FP ACSM4 OR51H1 IGHVII-44-3 IGHV3OR16-10 AC016629.7 CYP2C18 UGT3A1 FAM9B MTCO2P1 FPR2 MTCO1P22 FAM27D1 CTD-2126E3.5 TLX1 HRH4 USP29 XXBAC-BPG637J10.3 RP1-223H12.5 RAB6C-AS1
SPACA7 PRPF19P1 HSPD1P3 SSX2B MTND4P30 RP11-463C8.5 RP11-344N17.15 LRRC37A11P IL22RA2 IL2RB RP11-403F21.4 HSPA8P13 PIK3R6 GOLGA6D ABCC6P2 MTND4P27 MTND4P33 RP1-190J20.2 LRRC25 HMGB3P11 TNNI3 CD1B MTND4P10 RP11-163O19.16 IPCEF1
DPEP2 ACSM5 CIBAR1P2 CYP4A26P CFHR5 POLR1G HIGD1AP13 HNRNPA3P4 GABRA2 SOST IZUMO3 RP11-60C6.3 TAS2R40 RP11-654F3.1 MTND4LP2 TRPV5 CTD-2132H18.5 CTD-3051L14.14 RSL24D1P2 LRRC69 MTATP6P13 MTND6P22 MAGEA11 OR5I1 OR10Q2P
ALLC CTB-95D12.1 COX6CP15 CH17-132F21.4 RP1-92C4.1 MTND6P5 OTOG RP11-119H12.3 RP11-304C12.4 RP4-710L4.2 RP11-696N14.3 MTND4LP10 RP11-46I8.1 LA16C-60G3.7 RP11-266L9.1 RP13-238N7.2 OR11H13P AC113618.2 CRIPTO3 OR2L3 MTND3P7 KLK1 LPAR5 OR6P1 RP5-837O21.8
MTCO3P22 SCGB2B2 VIL1 TGM3 CTD-2014N11.3 MTND1P18 MTND5P19 OR4U1P RP11-751L19.1 AIF1 MTND3P9 HTR3A MIXL1 RP11-463M14.1 RP11-568G20.2 OR2B11 SEMG2 FCRL6 RP3-521E19.3 RPSAP64 RP11-1072N2.2 MTND2P15 OR4K3 IL17A NF1P10
